Organism: Macaca mulatta
Source: Gene Ontology annotations
Aspect: cellular component
Evidence codes: IEA electronic annotation

Genes annotated directly (1):
- TEPSIN (TEPSIN adaptor related protein complex 4 accessory protein): located in, IEA

Further genes annotated to more specific terms (138):
A0A5F7ZKL9, A0A5F8A6E2, A0A5F8AGU7, A0A5F8AUC0, ADCY8, AFTPH, AHRR, AP1B1, AP1G1, AP1G2, AP1M1, AP1M2, AP1S1, AP1S2, AP1S3, AP2A1, AP2A2, AP2B1, AP2M1, AP2S1, AP3B1, AP3B2, AP4B1, ARCN1, AREG,
ATP6AP2, ATP6V0A1, ATP6V0B, ATP6V0C, ATP6V0D1, ATP6V1A, ATP6V1B2, ATP6V1C1, ATP6V1D, ATP6V1G2, ATP6V1H, CEMIP, CIDEB, CLBA1, CLINT1, CLTA, CLTB, CLTC, CLTCL1, COPA, COPB1, COPB2, COPE, COPG1, COPG2,
COPZ1, COPZ2, DBNL, DENND1A, DIPK2A, DPH2, ENTHD1, EPN1, EPN2, EPN3, EPS15, F7E5P0, F7HKL3, GOSR2, H9H2Y6, HBEGF, HIP1, HIP1R, KDELR1, KDELR2, KDELR3, KLHL12, LOC100426197, LOC106995452, LOC106996081,
LOC106996676, LOC114677611, LOC694372, LOC714964, LOC715737, LOC719702, LOC720132, LOC720309, LOC720351, LOC721575, LOC722711, LOC723473, MAMU-A, MAMU-A3, MAMU-AG, MAMU-B, MAMU-B18, MAMU-E, MAMU-F, MAMU-I, NECAP1, NECAP2, PDCD6, PEF1, RASSF9,
REEP6, SAR1A, SAR1B, SCAP, SCYL1, SEC13, SEC16A, SEC16B, SEC22B, SEC23A, SEC23B, SEC23IP, SEC24A, SEC24B, SEC24C, SEC24D, SEC31A, SEC31B, SLC18A3, SLC30A5, SREBF1, SREBF2, STON2, STX17, SYNRG,
SYT1, SYT2, TBC1D5, TICAM2, TMED3, TMED7, TYRP1, UBE2D4, USO1, VMA12, VMA21, VTI1A, VTI1B

GO term: coated vesicle membrane
The lipid bilayer surrounding a coated vesicle.
Identifier: GO:0030662
Parent terms: is a cytoplasmic vesicle membrane; is a bounding membrane of organelle; part of coated vesicle
Child terms with annotated genes: ER to Golgi transport vesicle membrane (59); vesicle coat (57); COPI-coated vesicle membrane (19); clathrin-coated vesicle membrane (62)
